# SLR 26

Organism: Homo sapiens
Source: Enrichr library DepMap WG CRISPR Screens Broad CellLines 2019
Set type: genes whose CRISPR knockout reduces the fitness of a cancer cell line
Resource: https://depmap.org/

Genes (295):
DTX2, S100A11, DPM3, PRPF39, TTC22, H1-4, PRCC, PPM1G, SIVA1, NDUFB3, PSMF1, ARPC5, CPD, KIF18B, HAPLN2, EMC2, JUN, RBSN, MRPL58, HSPA8, PSEN1, C8orf33, H3-3B, POC1A, OST4,
MAPKAP1, GAB1, FBN3, PFDN4, VPS37C, PRRC2C, ASF1B, GNB2, TEKT2, EMC6, NAGLU, PRDX1, KLF7, UFSP2, TAF13, SLC25A28, MRPL1, XRCC1, POTEH, GPAT2, ACTR3, ODR4, NPM3, SPDYE1, IMPDH1,
RPUSD4, FBXO47, SYT15, ALG5, POLQ, GABPB1, OSBP, UVRAG, AKR7A3, HSD11B1L, UQCC2, LRRC10B, VPS52, ELOVL1, RSU1, OR4A47, C19orf25, SYVN1, ARPC2, CLPS, EIF3J, MIMS1, PTPRU, MET, FLOT1,
DSCC1, TEPSIN, TIPRL, WBP1L, ATP2C1, ZNF169, CENPF, NSD1, DNAJC21, GABPB2, UCHL5, PSME3, TAPT1, FANCF, TULP1, MZF1, ARID3A, PAX8, CENPP, KCNK4, PDS5A, KLHDC8A, H2BC18, NUFIP1, SEPHS1,
RHEB, EED, SMG8, UBE2G2, ATP13A1, GOLGA6D, HOXD13, DPH2, ICMT, H2BC3, ARHGAP9, SEC23IP, NCOA4, COG6, HEATR3, TRAPPC2L, GUCA2A, UFC1, TMEM240, BTBD6, CIP2A, RAD54L2, IQCC, MDM2, CSK,
WWTR1, FBXW11, NSMCE4A, CCDC137, E2F1, TMEM167A, CFAP144, LINC02875, DMRTA2, ZFP36L1, PRP4K, TMEM127, RFC1, CLK2, TUBD1, STRA13, GPR137, NDUFB7, GLRX3, EXOC2, STK11, RAB10, TBC1D3F, TDP2, PTAR1,
RPP25L, ZNF133, ATP6V0A2, COX11, VPS26A, SERF2, RBM4, YTHDF2, ATXN7L3, MUS81, SLC7A1, COP1, CTBP2, NDUFS3, DIDO1, GOLGA6L10, TMED10, COG7, SCYL1, PAXIP1, MDM4, NDUFS8, RIF1, KPNA6, ACD,
CAMLG, USP17L5, STT3B, EHBP1L1, BRAT1, VPS16, WASHC2C, DCDC2B, ATP5MG, LIN52, BTF3, COIL, CTAGE9, TRNAU1AP, CRAMP1, ARMH1, ITGAV, OR4D10, SOCS3, GAS2L2, ATP5F1A, H1-2, TMEM41B, SEC23B, GET4,
TGFBRAP1, REXO2, TMEM97, ATP6V0D1, TM9SF3, SLC35B2, INS, KNTC1, RAB1A, YIPF5, FURIN, CPAP, KRTCAP2, SET, TBC1D29P, ZPBP2, ABT1, BRD2, LST1, RPL22L1, ARID1A, DDRGK1, OPA1, NHEJ1, PTMA,
SSB, HERC2, PPM1D, YWHAZ, NEMF, GTF2I, IER3IP1, SCGB1D1, EXT1, GON4L, ESPN, INTS12, UTP6, PCNX3, CLPB, POLE3, ATP5PF, PA2G4, MDC1, CDC42EP2, ZNF335, CSH2, DET1, MAP2K7, TM7SF2,
TSC22D2, KHSRP, NUP37, PEF1, COXFA4, NFKB2, PDCL, HNF1B, CHTF18, H2BC10, TSACC, LIN54, ABCG1, PTP4A2, PRR22, MINDY2, CYFIP1, AHCYL1, MEAF6, CCDC78, TSSK3, VPS45, LRWD1, PIK3CB, C3orf38,
GNL1, CYP27B1, ILK, H2AC18, TAF3, KMT2D, VPS54, UBIAD1, EXT2, TAF6L, MGAT1, RAB18, PPME1, COX19, RFFL, KDM4A, PDCD6IP, KIF2C, ATP5PB, RHPN1
